Organism: Homo sapiens
Source: Harmonizome
Gene-disease associations sourced from curated repositories, GWAS catalogues, animal models and the scientific literature

DUX4, FAT1, FRG1, SMARCA5, SMCHD1 (Facioscapulohumeral Muscular Dystrophy 1A)
ETV6, NTRK3 (Mesoblastic Nephroma, Cellular)
ACE, EPO, IL1RN, PON1, SOD2, VEGFA (Microvascular Complications Of Diabetes)
AKR1C2, AKR1C4, HMBOX1 (Male Pseudohermaphroditism: Deficiency Of Testicular 17,20-Desmolase)
EYA1, KCNQ4, SIX1, SIX5, TFAP2A (Branchiootorenal Syndrome; OMIM mapping confirmed by DO. [SN]. (Human Disease Ontology, DOID_14702))
APOE, FAS, IL6, PRL, SLC23A2, TNF (Pregnancy Complications)
FMR1 (Chromosome Xq27.3-Q28 Duplication Syndrome)
COL4A1, FLVCR1 (Paralytic Stroke)
NT5E (Acute Maxillary Sinusitis; A maxillary sinusitis which lasts for less than 4 weeks. (Human Disease Ontology, DOID_2050))
CC2D2A, CLCN5, JAG1, RPGRIP1L, TMEM67, UMOD (Multiple Small Medullary Renal Cysts)
PIK3CD (B-Cell Small Lymphocytic Lymphoma Recurrent)
CRB2 (Cystic Kidney Disease With Ventriculomegaly)
GFAP, IL1B, LIF (Osmotic Demyelination Syndrome)
CD33, METAP2, PDIK1L, STXBP1 (East Coast Fever)
CRH, HMGB1, PRL (Pituitary Apoplexy)
NLRC4, NLRP3 (Urticaria Due To Cold And Heat)
TNF (Interface Dermatitis)
IL1B, IL6, TNF, TNFRSF1B (Q Fever Endocarditis)
G6PD, NT5C3A (Uridine Monophosphate Hydrolase Deficiency)
AQP4, GRIN2A, KCNQ2, NEXMIF, SRPX2 (Continuous Spike And Waves During Slow Sleep)
ACTN4, CCND1, EPO, PAX2, PAX8, VHL (Cerebellar Hemangioblastoma; A 'hemangioblastoma of the cerebellum. (Human Phenotype Ontology, HP_0006880))
BTK (Anti-Polysaccharide Antibody Deficiency)
ADAM10, ADAR, KRT5, POFUT1, POGLUT1 (Reticulate Acropigmentation Of Kitamura; A pigmentation disease characterized by lesions that initially arise as letiginous, hyperpigmented macules in a reticular pattern on the dorsal aspect of the hands and feet. Over time, lesions may spread proximally and may darken; palmoplantar pitting and dermatoglyphic disruption may also be present. (Human Disease Ontology, DOID_0060258))
FCN2 (Chronic Adenotonsillitis)
CSF2, CYLD, LAMC2, NAXE, TNMD (Cerebellar Edema)
GH1, GHRH, LEP, SOCS3 (Splenic Atrophy)
IGSF1 (Congenital Hypothyroidism Without Goiter)
CHSY1, NOG, PTDSS1 (Proximal Symphalangism Of Hands)
DBT (Disruptive Mood Dysregulation Disorder)
TAC1, TACR1 (Chronic Prurigo)

Collection: DisGeNET Gene-Disease Associations
